Disease: Iron deficiency anemia
Species: Homo sapiens
Database: DisGeNET, curated associations
UMLS: C0162316
Class: Disease or Syndrome

Associated genes (4):
- TFRC (transferrin receptor): score 0.40; CTD; 3 papers
- TMPRSS6 (transmembrane serine protease 6): score 0.40; CTD; 2 papers
- SLC11A2 (solute carrier family 11 member 2): score 0.35; CTD; 1 papers
- SOD1 (superoxide dismutase 1): score 0.30; CTD; 1 papers
